Organism: Homo sapiens
Source: ChEA3 tissue library, innate immunity
Content: genes co-expressed with the factor in samples of this tissue

Co-expressed genes (300):
TNIP1, FPGS, SLC2A6, DTX2, BCL3, C1orf122, RELB, ZGPAT, SPHK1, NFKB2, LAMB3, NFKBIB, PTGIR, ADORA2A, G0S2, CHMP4B, SBNO2, TNIP2, MSC, NECTIN2, VAV1, GGN, OGFR, GPAT4, NFKBIE,
GRAMD1A, EHD1, METTL1, TRIP10, IL4R, HLX, NINJ1, COXFA4L3, ARID5A, R3HDM4, BATF, TMEM115, PPP3CC, TRADD, SCN1B, YJU2, HMGN2P46, ELL, CDK9, ANKLE2, AP5Z1, TOM1, TICAM1, MOB2, CDC42EP2,
RBM17, STAT4, SLC25A28, SMG9, TTC4, MARCHF9, TNFRSF1B, EPOP, MAD2L2, UBE2J2, STX5, ZNF598, GPATCH3, MSANTD3, ADA, PLEKHO1, CTNNBL1, WI2-1896O14.1, MAP1LC3A, MICALL1, PLAUR, RELA, FAM186B, SQOR, CCDC9,
CEBPB, SAP30BP, SMIM3, ZNF784, ICAM1, HS3ST3B1, GMEB2, CREB3, GCKR, C1orf21, A4GALT, MAD2L1BP, TSFM, ACOX3, MMP24OS, RP1-228P16.1, PTPN2, KCNN4, PRR5, IKBKG, PSMA6, NANS, TNIP3, ADPRS, CCDC71L,
TYMP, HGS, ZNF513, AIFM2, PIM3, SLCO4A1, TRAF3IP2, IER3, AC002398.9, TSPAN33, ARFRP1, STAT5A, PLGRKT, CCL3, C1orf159, UPP1, C8orf76, SHFL, TMEM63B, TNFRSF6B, METRNL, SMOX, SOD2, CTU1, NAPA,
MRPL14, CDYL2, POMZP3, TBC1D30, MPDU1, SMS, UBE2S, YRDC, LIMK2, MAMLD1, ZNRF1, S100A3, SELENOO, CD40, RP11-574K11.31, PTPN1, LILRB2, RP11-234B24.6, PARP12, TNFRSF4, LENG1, E4F1, C1QTNF1, NCS1, ILKAP,
GPR132, SLC41A2, CHST7, ANPEP, GADD45G, UPK3B, FKRP, ELL2, DOHH, PDSS1, PML, EIF1B, LIN37, THAP3, RILP, CANT1, RNF31, GFER, ETV3L, PHF11, ZP3, SLAMF1, TNFAIP8, RP11-465B22.3, IL15RA,
WTAP, ADRM1, ATG4D, TLNRD1, INO80B-WBP1, MMP19, EIF1, IL15, SLCO3A1, GPANK1, RHOG, ACOT9, PNRC1, GMPPA, MED15, MRPS24, ORAI1, SCAF1, EMD, SCARF1, KMO, GNA15, TP53INP2, RILPL2, SIRT6,
SLC52A2, EMP3, ARHGEF10L, FTH1, CCL4, CHMP6, GPN2, UBE2SP2, C18ORF21, VPS9D1, LMF2, INAFM1, PDRG1, PVR, C2orf76, DNAJB6, GBP2, RP11-626A5.2, BST2, LITAF, RHBDD3, TRAF1, GPR84, KRTCAP3, CCM2,
GRINA, TEN1, BAG1, RP11-134F2.8, DRAM1, FLVCR2, N4BP2L1, ZC3H12A, CHST2, FZR1, PFKFB3, CASP4, TPRA1, NFKBIA, SPACA6, ATAD3B, FO538757.1, TSSC4, SETP9, MYO1G, IFI35, FBXL15, PSMC1, ARL8A, ZNF787,
TMEM217, MVP, MOB3C, HLA-F, SDF2L1, SNRNP35, MANBAL, SDHAF2, FSD1L, DNPEP, IL1RN, ST3GAL4, RAB4B, GSDMD, EGLN2, VMA12, GATA5, AMPD3, ASMTL, SPINDOC, CYRIA, RHOC, PRPF3, AC110615.1, SOCS1,
STRIP2, MRGBP, APOL2, PARP10, ARFGAP3, CSF3, MT2A, TEN1-CDK3, SLC16A10, RBCK1, FTH1P8, CHRNA10, CYP7B1, TIMM29, SOCS3, CH507-9B2.9, TRIM11, ITPKC, ZFPL1, CIAO2B, TRMT61A, ORMDL2, BCL2A1, PERM1, CD44

Transcription factor: ZBTB17 (zinc finger and BTB domain containing 17)
